long-chain fatty aldehyde dehydrogenase (NAD+) activity
Rattus norvegicus, Gene Ontology annotations

Catalysis of the reaction: a long-chain fatty aldehyde + H2O + NAD+ = a long-chain fatty acid + 2 H+ + NADH.

Identifier: GO:0050061
Synonyms: long-chain-aldehyde dehydrogenase activity
Parent terms: is a fatty aldehyde dehydrogenase (NAD+) activity
Aspect: molecular function
Evidence codes: IEA electronic annotation; ISO sequence orthology; ISS sequence or structural similarity

Genes annotated directly (4):
- Adh4 (alcohol dehydrogenase 4 (class II), pi polypeptide): enables, IEA
- Adh5 (alcohol dehydrogenase 5 (class III), chi polypeptide): enables, IEA
- Aldh3a2 (aldehyde dehydrogenase 3 family, member A2): enables, ISS; IEA; ISO
- Aldh3b1 (aldehyde dehydrogenase 3 family, member B1): enables, IEA
